# Caspase-mediated cleavage of cytoskeletal proteins

Organism: Homo sapiens
Source: Harmonizome dataset Reactome Pathways 2024
Set type: pathway
Association: protein-pathway associations from curated pathways
Measurement: association by literature curation

Genes (12):
CASP6, PLEC, GAS2, DBNL, SPTAN1, MAPT, GSN, CASP7, VIM, CASP3, ADD1, CASP8

Link: https://reactome.org/PathwayBrowser/#/R-HSA-264870
